GOBP_DETECTION_OF_MECHANICAL_STIMULUS_INVOLVED_IN_SENSORY_PERCEPTION
Homo sapiens, MSigDB 2026.2.Hs, GO biological process

detection of mechanical stimulus involved in sensory perception

Exact source: GO:0050974

Members (31):
REST, TMC2, ADGRV1, TMEM120A, BACE1, TNF, SCN11A, SCN1A, KIT, KCNK2, TRPA1, ITGA2, PDZD7, PTPRQ, KCNA1, KCNQ1, PIEZO2, LHFPL5, WHRN, TMC1, NTRK1, COL11A1, SCN10A, SCN9A, TMEM87A,
CHRNA10, HTR2A, HPN, MKKS, CXCL12, KCNK4
